# phosphatidylinositol-mediated signaling

Organism: Sus scrofa
Source: Gene Ontology annotations
Aspect: biological process
Evidence codes: IBA biological aspect of ancestor; IEA electronic annotation

The series of molecular signals in which a cell uses a phosphatidylinositol-mediated signaling to convert a signal into a response. Phosphatidylinositols include phosphatidylinositol (PtdIns) and its phosphorylated derivatives.

Genes annotated directly (2):
- PIK3C2G (phosphatidylinositol-4-phosphate 3-kinase catalytic subunit type 2 gamma): involved in, IEA
- PIK3CA (phosphatidylinositol-4,5-bisphosphate 3-kinase catalytic subunit alpha): involved in, IEA

Genes annotated directly: involved in, IBA (10):
PI4KA, PI4KB, PIK3C3, PLCB2, PLCB3, PLCE1, PLCH1, PLCH2, PLCL1, PLCL2

Genes annotated directly: involved in, IBA; IEA (8):
- MTMR14 (myotubularin related protein 14)
- PIK3C2A (phosphatidylinositol-4-phosphate 3-kinase catalytic subunit type 2 alpha)
- PIK3C2B (phosphatidylinositol-4-phosphate 3-kinase catalytic subunit type 2 beta)
- PIK3CB (phosphatidylinositol-4,5-bisphosphate 3-kinase catalytic subunit beta)
- PIK3CD (phosphatidylinositol-4,5-bisphosphate 3-kinase catalytic subunit delta)
- PIK3CG (phosphatidylinositol-4,5-bisphosphate 3-kinase catalytic subunit gamma)
- PLCG1 (phospholipase C gamma 1)
- PLCG2 (phospholipase C gamma 2)

Identifier: GO:0048015
Synonyms: phosphatidylinositol-mediated signal transduction; phosphatidylinositol-mediated signalling; phosphoinositide-mediated signaling; phosphoinositide-mediated signalling
Parent terms: is a intracellular signal transduction
